Organism: Homo sapiens
Source: miEAA, NPInter mature

microRNAs (6):
hsa-miR-526b-3p hsa-miR-20b-3p hsa-miR-106a-3p hsa-miR-519d-3p hsa-miR-93-3p hsa-miR-106b-3p

microRNA set: PMF1
